Elevated expression in Gonadotrophs (cell type)
Homo sapiens, Human Protein Atlas

Genes (476):
- ABCA5: (cell type enhanced, 717.7 nCPM)
- ABCC8: (cell type enhanced, 89.8 nCPM)
- ACTL6B: (group enriched, 37.7 nCPM)
- ADCY2: (cell type enhanced, 569.0 nCPM)
- ADCY5: (cell type enhanced, 174.6 nCPM)
- ADGRB1: (cell type enhanced, 20.5 nCPM)
- ADGRB2: (cell type enhanced, 14.7 nCPM)
- ADGRD2: (cell type enhanced, 19.2 nCPM)
- AGBL1 (AGBL carboxypeptidase 1): (cell type enhanced, 212.6 nCPM)
- AGBL4: (cell type enhanced, 1182.2 nCPM)
- AHI1: (cell type enhanced, 1277.8 nCPM)
- AIM2: (cell type enhanced, 97.4 nCPM)
- AKAIN1: (cell type enhanced, 3.2 nCPM)
- ALDH1L2: (cell type enhanced, 64.8 nCPM)
- AMER3: (cell type enhanced, 5.8 nCPM)
- AMPD3 (adenosine monophosphate deaminase 3): (cell type enhanced, 203.2 nCPM)
- AMPH: (cell type enhanced, 165.7 nCPM)
- ANKRD18A: (cell type enhanced, 131.8 nCPM)
- ANKRD34C: (cell type enhanced, 2.0 nCPM)
- ANO3: (cell type enhanced, 61.3 nCPM)
- AP3B2: (cell type enhanced, 156.0 nCPM)
- ARHGAP20: (cell type enhanced, 116.0 nCPM)
- ARHGAP44: (cell type enhanced, 286.1 nCPM)
- ARMCX5-GPRASP2: (cell type enhanced, 3.1 nCPM)
- ARTN (artemin): (cell type enhanced, 6.3 nCPM)
- ASTN1: (cell type enhanced, 272.5 nCPM)
- ATCAY (ATCAY kinesin light chain interacting caytaxin): (cell type enhanced, 51.4 nCPM)
- ATP8A2: (cell type enhanced, 1438.7 nCPM)
- BAIAP3: (cell type enhanced, 75.4 nCPM)
- BICDL1: (cell type enhanced, 238.8 nCPM)
- BMPER: (cell type enhanced, 532.0 nCPM)
- BRINP2 (BMP/retinoic acid inducible neural specific 2): (cell type enhanced, 60.8 nCPM)
- BRSK2: (cell type enhanced, 35.9 nCPM)
- BSN (bassoon presynaptic cytomatrix protein): (cell type enhanced, 46.7 nCPM)
- C14orf39 (chromosome 14 open reading frame 39): (cell type enhanced, 103.2 nCPM)
- CACNA1B: (cell type enhanced, 248.0 nCPM)
- CACNA1H (calcium voltage-gated channel subunit alpha1 H): (cell type enhanced, 76.5 nCPM)
- CACNB2: (cell type enhanced, 1643.6 nCPM)
- CACNB4: (cell type enhanced, 237.6 nCPM)
- CADM3 (cell adhesion molecule 3): (cell type enhanced, 35.7 nCPM)
- CADPS: (cell type enhanced, 865.8 nCPM)
- CALY: (cell type enhanced, 416.4 nCPM)
- CAMK2B: (cell type enhanced, 166.0 nCPM)
- CAMK2N2: (cell type enhanced, 25.0 nCPM)
- CAPS2 (calcyphosine 2): (cell type enhanced, 250.8 nCPM)
- CCDC158 (coiled-coil domain containing 158): (cell type enhanced, 74.3 nCPM)
- CCDC175: (cell type enhanced, 43.1 nCPM)
- CCDC195: (cell type enhanced, 3.0 nCPM)
- CCDC92B: (cell type enhanced, 15.5 nCPM)
- CCN4: (cell type enhanced, 10.5 nCPM)
- CCNJL: (cell type enhanced, 61.0 nCPM)
- CCNP: (cell type enhanced, 8.6 nCPM)
- CD8B2: (cell type enhanced, 6.4 nCPM)
- CDH12 (cadherin 12): (cell type enhanced, 2384.7 nCPM)
- CDH8 (cadherin 8): (cell type enhanced, 83.8 nCPM)
- CELF3 (CUGBP Elav-like family member 3): (cell type enhanced, 22.1 nCPM)
- CELSR3: (cell type enhanced, 14.5 nCPM)
- CEND1: (cell type enhanced, 23.2 nCPM)
- CERKL: (cell type enhanced, 46.3 nCPM)
- CFAP20DC: (cell type enhanced, 111.3 nCPM)
- CFAP47: (cell type enhanced, 204.0 nCPM)
- CHGB: (cell type enhanced, 4712.6 nCPM)
- CHN1: (cell type enhanced, 204.0 nCPM)
- CHODL: (cell type enhanced, 132.7 nCPM)
- CHRNA4: (cell type enhanced, 26.3 nCPM)
- CHST8: (cell type enhanced, 217.8 nCPM)
- CLCNKA: (cell type enhanced, 86.4 nCPM)
- CLDN9: (cell type enhanced, 10.3 nCPM)
- CLN6: (cell type enhanced, 7.5 nCPM)
- CLVS1: (cell type enhanced, 149.3 nCPM)
- CLVS2: (cell type enhanced, 93.6 nCPM)
- CNR1: (cell type enhanced, 40.4 nCPM)
- CNTN1: (cell type enhanced, 430.5 nCPM)
- CNTN3: (cell type enhanced, 317.9 nCPM)
- CNTNAP2: (cell type enhanced, 1002.5 nCPM)
- COL18A1: (cell type enhanced, 290.7 nCPM)
- COL22A1: (cell type enhanced, 411.7 nCPM)
- COL2A1: (cell type enhanced, 41.0 nCPM)
- COL6A1: (cell type enhanced, 325.7 nCPM)
- CPLX2 (complexin 2): (cell type enhanced, 53.9 nCPM)
- CRMP1: (cell type enhanced, 107.9 nCPM)
- CXXC4: (cell type enhanced, 149.0 nCPM)
- DACH1 (dachshund family transcription factor 1): (cell type enhanced, 783.7 nCPM)
- DACT1: (cell type enhanced, 5.8 nCPM)
- DCBLD1: (cell type enhanced, 79.0 nCPM)
- DCX: (cell type enhanced, 16.3 nCPM)
- DDHD1: (cell type enhanced, 238.2 nCPM)
- DENND2A: (cell type enhanced, 209.8 nCPM)
- DGKK: (cell type enhanced, 94.9 nCPM)
- DIRAS1: (cell type enhanced, 12.7 nCPM)
- DIRAS3: (cell type enhanced, 63.8 nCPM)
- DLGAP3: (cell type enhanced, 19.1 nCPM)
- DMGDH: (cell type enhanced, 132.9 nCPM)
- DMRTA2: (cell type enhanced, 5.6 nCPM)
- DMRTC1: (cell type enhanced, 2.2 nCPM)
- DMRTC1B: (cell type enhanced, 4.3 nCPM)
- DNAH14: (cell type enhanced, 374.6 nCPM)
- DNAI1: (cell type enhanced, 145.2 nCPM)
- DNAI3: (cell type enhanced, 103.1 nCPM)
- DNAJC12: (cell type enhanced, 63.5 nCPM)
- DNAJC6: (cell type enhanced, 202.5 nCPM)
- DNASE1L2: (cell type enhanced, 2.3 nCPM)
- DNMT3A: (cell type enhanced, 233.8 nCPM)
- DOCK3: (cell type enhanced, 550.2 nCPM)
- DOK7: (cell type enhanced, 53.9 nCPM)
- DPP6: (cell type enhanced, 1250.8 nCPM)
- DRP2: (cell type enhanced, 20.4 nCPM)
- DYNC1I1: (cell type enhanced, 522.8 nCPM)
- DZIP3: (cell type enhanced, 398.6 nCPM)
- EEF1A2: (cell type enhanced, 74.4 nCPM)
- ELAPOR1 (endosome-lysosome associated apoptosis and autophagy regulator 1): (cell type enhanced, 313.6 nCPM)
- ELAVL3 (ELAV like RNA binding protein 3): (group enriched, 63.8 nCPM)
- EML6: (cell type enhanced, 187.4 nCPM)
- ENSG00000251569: (cell type enhanced, 2.0 nCPM)
- ENSG00000267952: (cell type enhanced, 4.5 nCPM)
- ENTREP1: (cell type enhanced, 216.8 nCPM)
- EPHA10: (cell type enhanced, 37.6 nCPM)
- EPHA6: (group enriched, 309.6 nCPM)
- ESPNL: (cell type enriched, 20.6 nCPM)
- ESR1: (cell type enhanced, 1651.4 nCPM)
- ESYT3: (cell type enhanced, 24.0 nCPM)
- ETV3L: (cell type enhanced, 1.7 nCPM)
- EYA1: (cell type enhanced, 1089.0 nCPM)
- FAM153A: (cell type enhanced, 62.0 nCPM)
- FAM86B2: (cell type enhanced, 1.5 nCPM)
- FAXC: (cell type enhanced, 83.9 nCPM)
- FBXO10: (cell type enhanced, 12.9 nCPM)
- FBXO16: (cell type enhanced, 221.7 nCPM)
- FBXO41: (cell type enhanced, 44.9 nCPM)
- FHOD3: (cell type enhanced, 417.9 nCPM)
- FLVCR1: (cell type enhanced, 123.6 nCPM)
- FNDC10: (cell type enhanced, 19.0 nCPM)
- FOCAD: (cell type enhanced, 498.6 nCPM)
- FOXL2 (forkhead box L2): (cell type enhanced, 75.2 nCPM)
- FOXL2NB: (cell type enhanced, 46.4 nCPM)
- FRMPD4: (cell type enhanced, 210.0 nCPM)
- FRRS1L: (cell type enhanced, 109.2 nCPM)
- FSD1L: (cell type enhanced, 233.0 nCPM)
- FSHB: (cell type enriched, 1605.8 nCPM)
- FZD9: (cell type enhanced, 4.0 nCPM)
- GABRB3: (cell type enhanced, 507.6 nCPM)
- GAGE10: (cell type enhanced, 8.4 nCPM)
- GAL: (group enriched, 236.8 nCPM)
- GALNT17: (cell type enhanced, 620.5 nCPM)
- GAS2: (cell type enhanced, 461.0 nCPM)
- GCK (glucokinase): (cell type enhanced, 46.6 nCPM)
- GHSR: (cell type enhanced, 2.1 nCPM)
- GJB7: (cell type enhanced, 83.4 nCPM)
- GLB1L3: (cell type enhanced, 11.2 nCPM)
- GLRA2: (cell type enhanced, 24.2 nCPM)
- GLRA3: (cell type enhanced, 63.0 nCPM)
- GNAO1: (cell type enhanced, 242.6 nCPM)
- GNG4: (cell type enhanced, 91.5 nCPM)
- GNRHR: (cell type enriched, 406.2 nCPM)
- GOLGA7B: (cell type enhanced, 21.3 nCPM)
- GOLGA8B: (cell type enhanced, 171.1 nCPM)
- GPC4: (cell type enhanced, 348.9 nCPM)
- GPC5: (cell type enhanced, 3182.3 nCPM)
- GPR158: (cell type enhanced, 278.9 nCPM)
- GPR173: (cell type enhanced, 69.9 nCPM)
- GPR19: (cell type enhanced, 15.4 nCPM)
- GREB1: (cell type enhanced, 247.4 nCPM)
- GREB1L (GREB1 like retinoic acid receptor coactivator): (cell type enhanced, 394.8 nCPM)
- GRID2IP: (cell type enhanced, 22.0 nCPM)
- GRIK4: (cell type enhanced, 147.7 nCPM)
- GRIK5 (glutamate ionotropic receptor kainate type subunit 5): (cell type enhanced, 49.6 nCPM)
- GRM5: (cell type enhanced, 304.4 nCPM)
- GUCY1A2: (cell type enhanced, 180.1 nCPM)
- HACD1: (cell type enhanced, 141.6 nCPM)
- HCN2: (cell type enhanced, 19.8 nCPM)
- HCRTR2: (cell type enhanced, 8.5 nCPM)
- HFM1: (cell type enhanced, 81.4 nCPM)
- HLCS: (cell type enhanced, 469.5 nCPM)
- HSPA12A: (cell type enhanced, 202.4 nCPM)
- HTR1B: (cell type enhanced, 1.2 nCPM)
- IGDCC4: (cell type enhanced, 52.0 nCPM)
- IGFBPL1: (cell type enhanced, 8.9 nCPM)
- IGFL4: (cell type enhanced, 49.0 nCPM)
- IGSF9B: (cell type enhanced, 92.4 nCPM)
- INA (internexin neuronal intermediate filament protein alpha): (cell type enhanced, 43.7 nCPM)
- IRS4: (cell type enhanced, 111.7 nCPM)
- ITGBL1: (cell type enhanced, 280.0 nCPM)
- ITPR1: (cell type enhanced, 1021.3 nCPM)
- JAKMIP2 (janus kinase and microtubule interacting protein 2): (cell type enhanced, 458.3 nCPM)
- JAKMIP3: (cell type enhanced, 50.3 nCPM)
- JPH3: (cell type enhanced, 22.9 nCPM)
- JPH4: (cell type enhanced, 75.6 nCPM)
- KALRN: (cell type enhanced, 812.9 nCPM)
- KCNAB1 (potassium voltage-gated channel subfamily A regulatory beta subunit 1): (cell type enhanced, 47.7 nCPM)
- KCNB2: (cell type enhanced, 593.3 nCPM)
- KCNH2: (cell type enhanced, 66.4 nCPM)
- KCNH3: (cell type enhanced, 37.7 nCPM)
- KCNIP4: (cell type enhanced, 2279.8 nCPM)
- KCNK3 (potassium two pore domain channel subfamily K member 3): (cell type enhanced, 47.9 nCPM)
- KCNN2: (cell type enhanced, 170.4 nCPM)
- KCNQ3: (cell type enhanced, 292.5 nCPM)
- KCNT1: (cell type enhanced, 25.6 nCPM)
- KCNT2: (cell type enhanced, 602.7 nCPM)
- KHDRBS2: (cell type enhanced, 369.3 nCPM)
- KIAA1549L (KIAA1549 like): (cell type enhanced, 152.3 nCPM)
- KIF1A: (cell type enhanced, 100.2 nCPM)
- KIF3A: (cell type enhanced, 202.7 nCPM)
- KLHDC8A: (cell type enhanced, 50.3 nCPM)
- KNDC1: (cell type enhanced, 135.1 nCPM)
- KRTAP20-2: (cell type enhanced, 1.3 nCPM)
- KRTAP20-4: (cell type enhanced, 2.9 nCPM)
- KSR2: (cell type enhanced, 642.3 nCPM)
- KY: (cell type enhanced, 34.8 nCPM)
- L3MBTL4: (cell type enhanced, 627.6 nCPM)
- LHB: (cell type enriched, 2250.0 nCPM)
- LHFPL4: (cell type enhanced, 111.4 nCPM)
- LINGO2: (cell type enhanced, 439.7 nCPM)
- LONRF2: (cell type enhanced, 289.5 nCPM)
- LRCH2: (cell type enhanced, 64.6 nCPM)
- LRRC20: (cell type enhanced, 43.6 nCPM)
- LRRC37B: (cell type enhanced, 80.7 nCPM)
- LRRN2: (cell type enhanced, 87.6 nCPM)
- LSAMP: (cell type enhanced, 2528.9 nCPM)
- M1AP: (cell type enhanced, 33.6 nCPM)
- MAFIP: (cell type enhanced, 4.1 nCPM)
- MAMLD1: (cell type enhanced, 109.7 nCPM)
- MANEAL: (cell type enhanced, 16.5 nCPM)
- MANSC4: (cell type enhanced, 8.1 nCPM)
- MAP6: (cell type enhanced, 92.1 nCPM)
- MAPK12: (cell type enhanced, 26.2 nCPM)
- MAPK8IP1: (cell type enhanced, 64.0 nCPM)
- MAPK8IP2: (cell type enhanced, 22.8 nCPM)
- MARCHF10 (membrane associated ring-CH-type finger 10): (cell type enhanced, 141.9 nCPM)
- MARCHF11: (cell type enhanced, 78.0 nCPM)
- MARCHF4: (cell type enhanced, 182.9 nCPM)
- MCF2: (cell type enhanced, 64.1 nCPM)
- MCF2L: (cell type enhanced, 250.7 nCPM)
- MCHR1: (cell type enhanced, 3.0 nCPM)
- MCOLN1: (cell type enhanced, 84.9 nCPM)
- MCOLN3: (cell type enhanced, 259.4 nCPM)
- MDGA1: (cell type enhanced, 45.7 nCPM)
- ME3: (cell type enhanced, 200.2 nCPM)
- MEI4: (cell type enhanced, 78.0 nCPM)
- METTL24: (cell type enhanced, 82.0 nCPM)
- MGAT5B: (cell type enhanced, 12.6 nCPM)
- MICU3: (cell type enhanced, 249.6 nCPM)
- MINDY4: (cell type enhanced, 6.8 nCPM)
- MKX: (cell type enriched, 558.1 nCPM)
- MMP13: (cell type enhanced, 2.3 nCPM)
- MOCOS: (cell type enhanced, 57.5 nCPM)
- MPPED1: (cell type enhanced, 63.2 nCPM)
- MRAP2: (cell type enhanced, 43.8 nCPM)
- MRAS: (cell type enhanced, 82.1 nCPM)
- MROH1: (cell type enhanced, 208.4 nCPM)
- MTMR7: (cell type enhanced, 137.9 nCPM)
- MTUS2: (cell type enhanced, 582.1 nCPM)
- MYEF2: (cell type enhanced, 218.8 nCPM)
- MYLK4: (cell type enhanced, 32.9 nCPM)
- MYO15A: (cell type enhanced, 39.7 nCPM)
- MYO3A: (cell type enhanced, 110.7 nCPM)
- MYO7A: (cell type enhanced, 81.0 nCPM)
- NACAD: (cell type enhanced, 15.1 nCPM)
- NALCN: (cell type enhanced, 418.8 nCPM)
- NALF1: (cell type enhanced, 3615.8 nCPM)
- NBEA: (cell type enhanced, 861.5 nCPM)
- NBPF4: (cell type enhanced, 3.1 nCPM)
- NEFL: (cell type enhanced, 32.0 nCPM)
- NEFM: (cell type enhanced, 151.8 nCPM)
- NELL1: (cell type enhanced, 378.6 nCPM)
- NEUROD4: (cell type enhanced, 88.4 nCPM)
- NEXMIF: (cell type enhanced, 103.5 nCPM)
- NFASC: (cell type enhanced, 183.8 nCPM)
- NMNAT2: (cell type enhanced, 122.8 nCPM)
- NOL4: (cell type enhanced, 252.9 nCPM)
- NPAS4: (cell type enhanced, 11.4 nCPM)
- NPHP4: (cell type enhanced, 100.2 nCPM)
- NPTX2: (group enriched, 89.6 nCPM)
- NR0B1 (nuclear receptor subfamily 0 group B member 1): (cell type enhanced, 21.7 nCPM)
- NR5A1: (cell type enhanced, 100.0 nCPM)
- NRG1: (cell type enhanced, 1913.2 nCPM)
- NRK: (cell type enhanced, 150.9 nCPM)
- NRSN1: (cell type enhanced, 140.5 nCPM)
- NRXN1: (cell type enhanced, 1381.5 nCPM)
- NTN5: (cell type enhanced, 10.1 nCPM)
- NYAP1: (cell type enhanced, 14.3 nCPM)
- NYAP2: (cell type enhanced, 154.1 nCPM)
- ODAD2: (cell type enhanced, 211.7 nCPM)
- OR2L2 (olfactory receptor family 2 subfamily L member 2): (cell type enhanced, 3.6 nCPM)
- OR2L3: (cell type enhanced, 5.7 nCPM)
- OR2L5: (cell type enhanced, 4.0 nCPM)
- PABPC1L2B: (cell type enhanced, 1.5 nCPM)
- PABPC5: (cell type enhanced, 8.0 nCPM)
- PAK3: (cell type enhanced, 414.2 nCPM)
- PAK5: (cell type enhanced, 87.3 nCPM)
- PALM: (cell type enhanced, 64.5 nCPM)
- PAMR1: (cell type enhanced, 86.6 nCPM)
- PARM1: (cell type enhanced, 179.6 nCPM)
- PCLO: (cell type enhanced, 812.3 nCPM)
- PCSK1: (group enriched, 122.7 nCPM)
- PCSK1N: (cell type enhanced, 898.1 nCPM)
- PDE10A: (cell type enhanced, 1729.9 nCPM)
- PDZD7: (cell type enhanced, 33.2 nCPM)
- PDZRN4: (cell type enhanced, 281.5 nCPM)
- PEG10: (cell type enhanced, 933.2 nCPM)
- PEG3: (cell type enhanced, 16.3 nCPM)
- PEX5L: (cell type enhanced, 386.6 nCPM)
- PGM2L1 (phosphoglucomutase 2 like 1): (cell type enhanced, 192.9 nCPM)
- PGR: (cell type enhanced, 349.7 nCPM)
- PHF21B: (cell type enhanced, 183.9 nCPM)
- PHKA1: (cell type enhanced, 97.7 nCPM)
- PIEZO2: (cell type enhanced, 161.3 nCPM)
- PITX2 (paired like homeodomain 2): (cell type enhanced, 90.1 nCPM)
- PLD3: (cell type enhanced, 902.1 nCPM)
- PLD5: (group enriched, 697.7 nCPM)
- PLEKHG4B: (cell type enhanced, 108.2 nCPM)
- PLSCR5: (cell type enhanced, 2.7 nCPM)
- PNMA8A: (cell type enhanced, 30.8 nCPM)
- PNMA8C: (cell type enhanced, 9.7 nCPM)
- PPM1E: (cell type enhanced, 366.7 nCPM)
- PPP1R1C: (group enriched, 171.2 nCPM)
- PPP1R27: (group enriched, 3.6 nCPM)
- PPP2R2C: (cell type enhanced, 120.9 nCPM)
- PRDM5: (cell type enhanced, 185.2 nCPM)
- PRLHR: (group enriched, 48.1 nCPM)
- PRR36: (cell type enhanced, 22.2 nCPM)
- PRUNE2: (cell type enhanced, 704.3 nCPM)
- PSD: (cell type enhanced, 66.2 nCPM)
- PTCHD1: (cell type enhanced, 78.2 nCPM)
- PTPN20: (cell type enhanced, 54.6 nCPM)
- PTPRN: (cell type enhanced, 125.3 nCPM)
- PTPRN2: (cell type enhanced, 910.6 nCPM)
- PVALEF: (cell type enhanced, 9.5 nCPM)
- PWWP3B: (cell type enhanced, 78.3 nCPM)
- PYGO1: (cell type enhanced, 79.2 nCPM)
- QSOX2: (cell type enhanced, 53.5 nCPM)
- RADX: (cell type enhanced, 67.1 nCPM)
- RALGPS1 (Ral GEF with PH domain and SH3 binding motif 1): (cell type enhanced, 319.9 nCPM)
- RASAL1: (cell type enhanced, 47.1 nCPM)
- REEP2: (cell type enhanced, 35.7 nCPM)
- RGPD6: (group enriched, 9.9 nCPM)
- RGS11: (cell type enhanced, 68.3 nCPM)
- RHBDL3: (cell type enhanced, 73.9 nCPM)
- RHOXF1: (cell type enhanced, 41.0 nCPM)
- RIMBP2 (RIMS binding protein 2): (cell type enhanced, 274.7 nCPM)
- RIMS2: (cell type enhanced, 2482.8 nCPM)
- RIMS4: (cell type enhanced, 37.8 nCPM)
- RIPPLY2: (cell type enhanced, 8.4 nCPM)
- RNF128: (cell type enhanced, 112.7 nCPM)
- RNF144A: (cell type enhanced, 358.4 nCPM)
- RNF212: (cell type enhanced, 42.3 nCPM)
- RNFT2: (cell type enhanced, 46.2 nCPM)
- RPS6KA6: (cell type enhanced, 248.8 nCPM)
- RSPO4: (cell type enhanced, 15.0 nCPM)
- RTL5: (cell type enhanced, 12.2 nCPM)
- RTN1: (cell type enhanced, 334.7 nCPM)
- RUNDC3A: (cell type enhanced, 26.8 nCPM)
- RUNDC3B: (cell type enhanced, 110.9 nCPM)
- RYR3: (cell type enhanced, 512.9 nCPM)
- SAMD3: (cell type enhanced, 190.4 nCPM)
- SCAMP5: (cell type enhanced, 118.1 nCPM)
- SCG2: (cell type enhanced, 341.0 nCPM)
- SCG3 (secretogranin III): (cell type enhanced, 80.0 nCPM)
- SCN8A: (cell type enhanced, 255.9 nCPM)
- SCX: (cell type enhanced, 33.4 nCPM)
- SDC2: (cell type enhanced, 295.3 nCPM)
- SEC24D (SEC24 homolog D, COPII component): (cell type enhanced, 359.6 nCPM)
- SEMA3A: (cell type enhanced, 383.4 nCPM)
- SEMA4F: (cell type enhanced, 18.8 nCPM)
- SERGEF: (cell type enhanced, 249.3 nCPM)
- SERPINI1: (cell type enhanced, 87.7 nCPM)
- SEZ6L: (cell type enhanced, 212.8 nCPM)
- SEZ6L2 (seizure related 6 homolog like 2): (cell type enhanced, 128.3 nCPM)
- SGCE: (cell type enhanced, 327.0 nCPM)
- SGIP1: (cell type enhanced, 454.3 nCPM)
- SH3GL2: (cell type enhanced, 157.7 nCPM)
- SHTN1 (shootin 1): (cell type enhanced, 591.2 nCPM)
- SIX1: (cell type enhanced, 125.1 nCPM)
- SIX2: (cell type enhanced, 9.0 nCPM)
- SKAP1: (cell type enhanced, 303.8 nCPM)
- SKOR1: (cell type enhanced, 2.7 nCPM)
- SLC10A4 (solute carrier family 10 member 4): (cell type enhanced, 5.9 nCPM)
- SLC1A4: (cell type enhanced, 102.3 nCPM)
- SLC24A2: (cell type enhanced, 481.2 nCPM)
- SLC26A5: (cell type enhanced, 89.4 nCPM)
- SLC35G2: (cell type enhanced, 81.1 nCPM)
- SLC44A5: (cell type enhanced, 918.5 nCPM)
- SLC4A8: (cell type enhanced, 178.9 nCPM)
- SLC6A17 (solute carrier family 6 member 17): (cell type enhanced, 51.1 nCPM)
- SLC7A14: (cell type enhanced, 408.3 nCPM)
- SLC8A2: (cell type enhanced, 69.3 nCPM)
- SLC9A7: (cell type enhanced, 259.7 nCPM)
- SLCO5A1 (solute carrier organic anion transporter family member 5A1): (cell type enhanced, 295.1 nCPM)
- SMC6: (cell type enhanced, 563.4 nCPM)
- SNAP25: (cell type enhanced, 583.8 nCPM)
- SNAP91: (cell type enhanced, 325.3 nCPM)
- SNTG2: (cell type enhanced, 267.0 nCPM)
- SPATA6L: (cell type enhanced, 189.0 nCPM)
- SPSB4: (cell type enhanced, 50.5 nCPM)
- SPTBN4: (cell type enhanced, 142.1 nCPM)
- SRRM3: (cell type enhanced, 143.1 nCPM)
- SSC4D: (cell type enhanced, 34.8 nCPM)
- SSTR3: (cell type enhanced, 8.7 nCPM)
- ST8SIA3: (cell type enhanced, 34.5 nCPM)
- ST8SIA5 (ST8 alpha-N-acetyl-neuraminide alpha-2,8-sialyltransferase 5): (cell type enhanced, 32.0 nCPM)
- STOX2: (cell type enhanced, 579.8 nCPM)
- STX1B: (cell type enhanced, 19.2 nCPM)
- STXBP1 (syntaxin binding protein 1): (cell type enhanced, 315.4 nCPM)
- SUMF1: (cell type enhanced, 656.2 nCPM)
- SVOP: (cell type enhanced, 112.2 nCPM)
- SYT14: (cell type enhanced, 418.0 nCPM)
- SYT4: (cell type enhanced, 53.8 nCPM)
- SYT5: (cell type enhanced, 38.9 nCPM)
- SYT7: (cell type enhanced, 165.1 nCPM)
- SYT9: (cell type enhanced, 96.1 nCPM)
- SYTL4: (cell type enhanced, 439.2 nCPM)
- SYTL5: (cell type enhanced, 44.6 nCPM)
- TBC1D32: (cell type enhanced, 321.2 nCPM)
- TBC1D8B: (cell type enhanced, 117.3 nCPM)
- TBL1X: (cell type enhanced, 800.9 nCPM)
- TCEAL2: (cell type enhanced, 75.7 nCPM)
- TCEAL6: (cell type enhanced, 30.5 nCPM)
- TDRD15: (cell type enhanced, 10.8 nCPM)
- TENM4 (teneurin transmembrane protein 4): (cell type enhanced, 360.2 nCPM)
- TGFBR3L: (cell type enriched, 948.8 nCPM)
- THBS4: (cell type enhanced, 256.1 nCPM)
- TIMELESS: (cell type enhanced, 31.9 nCPM)
- TMEM114: (cell type enhanced, 2.4 nCPM)
- TMEM117: (cell type enhanced, 1027.9 nCPM)
- TMEM130: (cell type enhanced, 119.8 nCPM)
- TMEM132D: (cell type enhanced, 231.8 nCPM)
- TMEM163: (cell type enhanced, 536.0 nCPM)
- TMEM200A: (cell type enhanced, 48.7 nCPM)
- TMEM229B: (cell type enhanced, 38.0 nCPM)
- TMEM266: (cell type enhanced, 104.3 nCPM)
- TMEM271: (cell type enhanced, 3.6 nCPM)
- TMEM63C: (cell type enhanced, 37.5 nCPM)
- TMEM74B: (cell type enhanced, 17.6 nCPM)
- TMIE: (cell type enhanced, 6.6 nCPM)
- TMSB15B (thymosin beta 15B): (cell type enhanced, 8.7 nCPM)
- TMTC1: (cell type enhanced, 408.8 nCPM)
- TNR: (cell type enhanced, 259.1 nCPM)
- TOX: (cell type enhanced, 772.3 nCPM)
- TRIM62: (cell type enhanced, 38.0 nCPM)
- TRPC3: (cell type enhanced, 33.1 nCPM)
- TRPC5: (cell type enhanced, 16.8 nCPM)
- TRPM3: (cell type enhanced, 3693.9 nCPM)
- TSPAN5: (cell type enhanced, 426.0 nCPM)
- TSPEAR (thrombospondin type laminin G domain and EAR repeats): (cell type enhanced, 40.7 nCPM)
- TTBK1: (cell type enhanced, 18.8 nCPM)
- TTC24: (cell type enhanced, 6.1 nCPM)
- TTC3: (cell type enhanced, 1171.9 nCPM)
- TTC8: (cell type enhanced, 200.5 nCPM)
- TUNAR: (cell type enhanced, 11.3 nCPM)
- TUSC3: (cell type enhanced, 465.9 nCPM)
- TVP23A: (cell type enhanced, 32.1 nCPM)
- TVP23C-CDRT4: (cell type enhanced, 97.8 nCPM)
- UGT2A1: (cell type enhanced, 116.1 nCPM)
- UGT3A1: (cell type enhanced, 21.0 nCPM)
- UNC13A: (cell type enhanced, 222.2 nCPM)
- UNC5D: (cell type enhanced, 321.8 nCPM)
- UNC80: (cell type enhanced, 628.1 nCPM)
- VASH2: (group enriched, 159.7 nCPM)
- VLDLR (very low density lipoprotein receptor): (cell type enhanced, 61.6 nCPM)
- VSTM1: (cell type enhanced, 17.1 nCPM)
- VSTM5: (cell type enhanced, 11.6 nCPM)
- VWA5B1: (cell type enhanced, 61.0 nCPM)
- VWA5B2: (cell type enhanced, 23.0 nCPM)
- VWDE: (cell type enhanced, 59.8 nCPM)
- WHRN: (cell type enhanced, 187.7 nCPM)
- WNK3: (cell type enhanced, 317.1 nCPM)
- XKR4: (cell type enhanced, 615.8 nCPM)
- XKR7: (cell type enhanced, 10.6 nCPM)
- ZC3H12B: (cell type enhanced, 456.1 nCPM)
- ZC3HAV1L: (cell type enhanced, 10.7 nCPM)
- ZC4H2: (cell type enhanced, 129.9 nCPM)
- ZFP92: (cell type enhanced, 12.1 nCPM)
- ZFX (zinc finger protein X-linked): (cell type enhanced, 283.5 nCPM)
- ZNF157: (cell type enhanced, 6.9 nCPM)
- ZNF382: (cell type enhanced, 34.8 nCPM)
- ZNF511-PRAP1: (cell type enhanced, 19.9 nCPM)
- ZNF775: (cell type enhanced, 7.4 nCPM)
